mitochondrial intermembrane space
Dictyostelium discoideum, Gene Ontology annotations

The region between the inner and outer lipid bilayers of the mitochondrial envelope.

Identifier: GO:0005758
Synonyms: mitochondrial envelope lumen
Parent terms: is a organelle envelope lumen; part of mitochondrial envelope
Child terms with annotated genes: mitochondrial intermembrane space chaperone complex (2)
Aspect: cellular component
Evidence codes: IBA biological aspect of ancestor; IEA electronic annotation; ISS sequence or structural similarity

Genes annotated directly (11):
- aif (apoptosis inducing factor): located in, ISS
- bloc1s1 (GCN5-like 1 domain-containing protein): located in, ISS; IEA
- cytC (cytochrome c): is active in, IBA | located in, ISS; IEA
- DDB_G0270180 (hypothetical protein): is active in, IBA
- DDB_G0280595 (hypothetical protein): located in, ISS; IEA
- DDB_G0284799 (CHCH domain-containing protein): located in, ISS; IEA
- DDB_G0288831 (hypothetical protein): is active in, IBA | located in, IEA; ISS
- DDB_G0288903 (hypothetical protein): is active in, IBA
- DDB_G0292832 (hypothetical protein): is active in, IBA | located in, IEA
- slmo (slowmo family protein): is active in, IBA | located in, IEA
- sodE (superoxide dismutase): located in, ISS

Genes annotated directly: located in, IEA (6):
- DDB_G0285473 (hypothetical protein)
- adkA (adenylate kinase)
- DDB_G0293480 (hypothetical protein)
- ndkM (NDP kinase)
- rsc43 (hypothetical protein)
- DDB_G0287825 (hypothetical protein)

Further genes annotated to more specific terms (2):
- timm10 (mitochondrial import inner membrane translocase subunit 10)
- timm9 (mitochondrial import inner membrane translocase subunit 9)
